Organism: Aspergillus nidulans FGSC A4
Source: Gene Ontology annotations
Aspect: biological process
Evidence codes: IBA biological aspect of ancestor; IEA electronic annotation

Genes annotated directly (2):
- ANIA_08010: involved in, IBA; IEA
- be1: involved in, IBA; IEA

Genes annotated directly: involved in, IEA (4):
- ugp1 (UTP glucose-1-phosphate uridylyltransferase)
- ANIA_08068 (putative extracellular endoglucanase)
- ANIA_04082 (glycogenin)
- ANIA_10060

GO term: glycogen biosynthetic process
The chemical reactions and pathways resulting in the formation of glycogen, a polydisperse, highly branched glucan composed of chains of D-glucose residues.
Identifier: GO:0005978
Synonyms: glycogen anabolism; glycogen biosynthesis; glycogen formation; glycogen synthesis
Parent terms: is a glycogen metabolic process; is a glucan biosynthetic process
